# PMC7772531-mmc1.xlsx-DOWN LGG - UP ACBRI371-ECM-receptor Interaction

Organism: Homo sapiens
Source: Enrichr library Rummagene signatures
Set type: gene sets mined from supplementary tables of open-access papers
Resource: https://rummagene.com/

Labelled up (21):
- CD44 (CD44 molecule (IN blood group))
- CD47 (CD47 molecule)
- COL1A1 (collagen type I alpha 1 chain)
- COL4A1 (collagen type IV alpha 1 chain)
- COL4A2 (collagen type IV alpha 2 chain)
- COL4A6 (collagen type IV alpha 6 chain)
- COL6A3 (collagen type VI alpha 3 chain)
- ITGA1 (integrin subunit alpha 1)
- ITGA4 (integrin subunit alpha 4)
- ITGA7 (integrin subunit alpha 7)
- ITGA8 (integrin subunit alpha 8)
- ITGB6 (integrin subunit beta 6)
- LAMA2 (laminin subunit alpha 2)
- LAMA3 (laminin subunit alpha 3)
- LAMA4 (laminin subunit alpha 4)
- RELN (reelin)
- SDC4 (syndecan 4)
- SPP1 (secreted phosphoprotein 1)
- SV2B (synaptic vesicle glycoprotein 2B)
- SV2C (synaptic vesicle glycoprotein 2C)
- VWF (von Willebrand factor)

Study: PMC7772531
